Organism: Homo sapiens
Source: miEAA, NPInter precursor

microRNAs (1):
hsa-mir-320a

microRNA set: NONHSAG000059
